# SNARE complex disassembly

Organism: Bos taurus
Source: Gene Ontology annotations
Aspect: biological process
Evidence codes: IBA biological aspect of ancestor; IEA electronic annotation; IMP mutant phenotype

The disaggregation of the SNARE protein complex into its constituent components. The SNARE complex is a protein complex involved in membrane fusion; a stable ternary complex consisting of a four-helix bundle, usually formed from one R-SNARE and three Q-SNAREs with an ionic layer sandwiched between hydrophobic layers.

Genes annotated directly (3):
- NAPA (NSF attachment protein alpha): involved in, IMP PMID:9671503; IBA
- NSF (N-ethylmaleimide sensitive factor, vesicle fusing ATPase): involved in, IEA
- NAPB (NSF attachment protein beta): involved in, IBA

Identifier: GO:0035494
Parent terms: is a protein-containing complex disassembly; part of vesicle-mediated transport
